# establishment of mitotic sister chromatid cohesion

Organism: Sus scrofa
Source: Gene Ontology annotations
Aspect: biological process
Evidence codes: IBA biological aspect of ancestor; IEA electronic annotation

The process in which the sister chromatids of a replicated chromosome become joined along the entire length of the chromosome during S phase during a mitotic cell cycle.

Genes annotated directly (2):
- NAA50 (N-alpha-acetyltransferase 50, NatE catalytic subunit): involved in, IEA
- NIPBL (NIPBL cohesin loading factor): involved in, IBA

Identifier: GO:0034087
Parent terms: is a establishment of sister chromatid cohesion; is a mitotic cell cycle process; part of mitotic sister chromatid cohesion
